fibronectin fibril organization
Danio rerio, ZFIN single-gene phenotypes, by affected structure or process

A process that is carried out at the cellular level which results in the assembly, arrangement of constituent parts, or disassembly of a fibronectin fibril.

Identifier: GO:1905590
Parent terms: is a supramolecular fiber organization
Aspect: biological process

Genes whose perturbation gives this phenotype (1):
- pitx2 (paired-like homeodomain 2): (decreased process quality) pitx2<ups6/ups6>; s870Tg ZDB-PUB-180629-6
